Transcription factor: ZNF235 (zinc finger protein 235)
Species: Homo sapiens
Database: ChEA3 tissue library, cervix
Content: genes co-expressed with the factor in samples of this tissue

Co-expressed genes (300):
HSPD1P11, FAM186B, GPR75, RP1-76C18.1, FAM106A, NEB, NRIP2, EFCAB6, RAPGEF6, SCUBE3, TM4SF20, OPHN1, RP5-916O11.3, DDX18P5, POTEC, RP11-216N14.7, ATPSCKMT, HMGB1P23, RP11-162A12.3, STK33, OTULIN, SF3A3P1, CTC-463N11.1, ESYT3, SETP10,
B3GAT1, SLC30A3, NAP1L4P1, ZSCAN20, CLDN18, PLEKHA5, ORC4, B4GALNT2, PLEKHA1, SLIT1, RNF113B, NANOGP4, MEGF11, RP11-124L9.2, QRSL1P3, RPL7P14, GPR135, LDHAL6CP, TAS2R30, CFAP69, BLOC1S6, TNPO1P1, RP11-241F15.10, OR11A1, CEP295NL,
RP11-473O4.1, TTLL4, CCDC144BP, KRT20, HNRNPMP1, ANKRD61, TSEN2, KRR1P1, CYP46A1, RP11-274J7.3, CAPS2, EDDM3CP, PRSS48, OFD1P17, TRAPPC3L, SAMM50P1, SPICE1, SMYD4, RP1-145M24.1, CYB5R4, KRT12, RP11-393I2.2, INTU, DZIP1L, TMEM182,
TEX35, RP11-420K10.1, CTD-2083E4.5, RP11-173G21.1, NOPCHAP1, NDEL1, RP11-188C12.2, AL354822.1, RPAP2, ZNF37BP, FANCB, MORC4, SMG1, SPIN2A, RP11-241F15.3, ASH1L, HSPBAP1, FAM228B, CYP4A22, SMG1P1, TMEM45A, SHPRH, ZNHIT3, ALMS1, TAS2R14,
MGA, ANKRD36C, RP11-1264N5.1, POTEB, RP11-529H22.1, RP11-82O19.2, GOLGA8J, CCDC138, SLC14A2, ANKRD36, RP11-74D7.1, NCBP3, SMAD2, CTB-50E14.5, RP11-603K19.1, HELLS, DCAF13P2, SIMC1, RP11-644F5.10, ZNF124, RP11-667K14.8, WHAMMP2, RP11-290L1.4, WI2-88277B6.1, FRK,
CEP192, AC007256.5, ZNF559, RPL7AP34, NANOGP5, SMG1P3, ZSCAN30, CLASP2, C16orf89, VPS26BP1, NPIPB9, POTEI, TADA2A, RP11-713H12.2, NME9, KYNU, SPATA12, GAPDHP39, NPIPB4, ATP10B, INO80C, NFX1, METTL8, MTHFD1P1, SMIM5,
GAREM2, DNAH11, MIPOL1, EMSY, CHP2, ARID1B, RP11-98J23.1, ARL17A, FRMD5, CENPP, CNST, AP000769.1, LRP5L, ANKRD18A, RP11-556O9.3, RIF1, NUTM2G, PHC3, DDX18P1, ZNF780B, RP11-453N18.1, TAS2R18P, MTMR9, RPS19P3, ARID2,
YWHAZP4, ZNF767P, SPTLC3, POLH, PRR14L, LARP4P, RP11-15E18.5, POLA1, C2CD3, FAM241A, WDR33, PTPN2P1, GOSR1, ANKRD34B, TIGD1, RP11-820K3.4, SNX18P3, INTS4, ADAMTSL2, NPM1P14, STXBP5L, FSIP2, STAG3L4, SOWAHA, RP11-214N15.5,
RPL23AP70, FAM133CP, RP1-106C24.1, NIFKP6, GOLGA6L7, RPS26P28, OR52T1P, RP11-974F13.5, NF1, RP11-19G24.1, SMG1P4, TSC1, AL023806.1, CCNJ, CCNT1, RPS3AP54, COL27A1, RPL7P8, EEF1B2P7, TAS2R19, TUBG2, VPS13B, ABI2, MRPL49P1, RP1-95L4.3,
NPM1P52, RP4-785G19.2, UCP1, CIR1P1, KCTD9P5, TMPRSS12, AC006994.1, RP11-330C7.3, RPL7P45, RP11-293D9.2, ADAM30, UBTFL8, ZNF236, SNRPEP6, EPPIN, FGF13, SRD5A1, RP11-640M9.4, FBLN7, RP4-792G4.3, MDN1, RP11-718B12.5, RLIMP1, KCNV2, SRSF10P1,
RP11-40H20.5, KMT2C, AC111155.1, CYSLTR1, RPL21P43, HERC2P9, CEP43, CCDC169, AC007229.3, CA4, RP11-876N24.1, LIX1, KPNA5, SULT1B1, CEP83, PDC, SETP8, FTO, AC006994.3, XRRA1, EIF2S2P3, FMO5, SKINT1L, RAB11FIP1P1, MMP8,
MTCO1P53, CICP19, GRM1, RANBP17, LA16C-431H6.6, RP11-322D14.1, MTATP8P2, CTA-215D11.4, RP11-1174L13.2, RP11-39E3.4, TCTN1, RAD18, ZPLD1, AC005042.2, AC011330.5, ANKHD1, RYKP1, DHDDS, NBPF25P, FOLH1, CCDC127, PCNT, EIF3FP1, OR13K1P, HMGB1P13
